microRNA set: receptor signaling pathway via JAK-STAT
Species: Mus musculus
Database: miEAA, miRPathDB GO Biological process mature

microRNAs (2):
mmu-miR-127-3p, mmu-miR-582-3p
